GO term: cytochrome complex assembly
Species: Dictyostelium discoideum
Database: Gene Ontology annotations
Description: The aggregation, arrangement and bonding together of a cytochrome complex. A cytochrome complex is a protein complex in which at least one of the proteins is a cytochrome, i.e. a heme-containing protein involved in catalysis of redox reactions.
Identifier: GO:0017004
Parent terms: is a protein-containing complex assembly
Child terms with annotated genes: respiratory chain complex IV assembly (7); respiratory chain complex III assembly (6); cytochrome c-heme linkage (1)
Aspect: biological process
Evidence codes: IEA electronic annotation

Genes annotated directly (1):
- DDB_G0269502 (hypothetical protein): involved in, IEA

Further genes annotated to more specific terms (14):
bcs1lA, bcs1lB, cchl, DDB_G0269220, DDB_G0269302, DDB_G0272302, DDB_G0276777, DDB_G0279697, DDB_G0281505, DDB_G0286765, DDB_G0288831, DDB_G0288903, DDB_G0289203, lyrm7
